Organism: Drosophila melanogaster
Source: Alliance of Genome Resources disease annotations
Evidence codes: IEA electronic annotation

Associated genes (1):
- spidey (spidey): implicated via orthology, IEA based on HSD17B3 (Hsa), Hsd17b3 (Mmu)

Further genes annotated to more specific terms (1):
- Mfe2 (peroxisomal Multifunctional enzyme type 2)

Disease: 17-beta hydroxysteroid dehydrogenase 3 deficiency
A pseudohermaphroditism characterized by undermasculinization in males including hypoplastic-to-normal internal genitalia with female external genitalia and the absence of a prostate, impaired testicular synthesis of testosterone resulting in insufficient formation of dihydrotestosterone during fetal development and resulting in pseudohermaphroditism in males that has material basis in homozygous or compound heterozygous mutation of the HSD17B3 gene on chromosome 9q22.
Identifier: DOID:0112248
Synonyms: 17-alpha ketosteroid reductase deficiency of testis; 17-beta-hydroxysteroid dehydrogenase deficiency; 17-Beta Hydroxysteroid Dehydrogenase III Deficiency; 17-Hydroxysteroid Dehydrogenase Deficiency; 17-ketoreductase deficiency; 17-ketosteroidreductase deficiency
Parent terms: is a autosomal recessive disease; is a gynecomastia; is a steroid inherited metabolic disorder; is a pseudohermaphroditism; is a 46, XY Disorders of Sex Development
Child terms with annotated genes: D-bifunctional protein deficiency (1)
